Organism: Mus musculus
Source: Mouse Genome Informatics, Mammalian Phenotype annotations of single-gene genotypes

Genes whose perturbation gives this phenotype (10):
- Ptpn4 (protein tyrosine phosphatase, non-receptor type 4): Ptpn4<tm1Tya>/Ptpn4<tm1Tya> PMID:17953619
- Asic1 (acid-sensing ion channel 1): Asic1<tm1Wsh>/Asic1<tm1Wsh> PMID:11988176
- Hcn1 (hyperpolarization activated cyclic nucleotide gated potassium channel 1): Hcn1<tm2Kndl>/Hcn1<tm2Kndl> PMID:14651847
- Grid2 (glutamate receptor, ionotropic, delta 2): Grid2<tm1Mim>/Grid2<tm1Mim> PMID:11285022
- Fmr1 (fragile X messenger ribonucleoprotein 1): Fmr1<tm1Cgr>/Y PMID:16055059
- Gfap (glial fibrillary acidic protein): Gfap<tm1Ito>/Gfap<tm1Ito> PMID:8785056
- Sipa1l1 (signal-induced proliferation-associated 1 like 1): Sipa1l1<tm1Taki>/Sipa1l1<tm1Taki> PMID:35121636
- Kcnma1 (potassium large conductance calcium-activated channel, subfamily M, alpha member 1): Kcnma1<tm1Ruth>/Kcnma1<tm1Ruth> PMID:15194823
- Gmfb (glia maturation factor, beta): Gmfb<tm1Lim>/Gmfb<tm1Lim> PMID:15451385
- Myo5a (myosin VA): Myo5a<d-n>/Myo5a<d-n> PMID:21508232

Phenotype: abnormal eye blink conditioning behavior
anomaly in the ability of an animal to learn to blink in anticipation of an aversive stimulus (e.g., an air puff to the eyelid) following repeated pairings with a neutral stimulus (e.g., a tone); such learning is only adaptive if the animal is able to learn the precise timing between the conditioned and unconditioned stimuli
Identifier: MP:0002807
Synonyms: abnormal eye blink conditioning behaviour; eye blink conditioning anomalies
Parent terms: is a abnormal associative learning
